# response to glucagon (GO:0033762)

Organism: Mus musculus
Source: miEAA, GO Annotations indirect mature

microRNAs (17):
mmu-miR-10a-3p, mmu-miR-1195, mmu-miR-1199-5p, mmu-miR-129-1-3p, mmu-miR-129-2-3p, mmu-miR-134-5p, mmu-miR-181a-5p, mmu-miR-27a-5p, mmu-miR-3064-5p, mmu-miR-3085-3p, mmu-miR-3087-3p, mmu-miR-3089-5p, mmu-miR-340-5p, mmu-miR-380-3p, mmu-miR-7a-5p, mmu-miR-7b-5p, mmu-miR-9-5p
